Organism: Homo sapiens
Source: miEAA, NPInter mature

microRNAs (1):
- hsa-miR-1226-3p

microRNA set: CNTNAP3
